# replication fork reversal

Organism: Saccharomyces cerevisiae S288C
Source: Gene Ontology annotations
Aspect: biological process
Evidence codes: IBA biological aspect of ancestor; IDA direct assay; IGI genetic interaction

Replication fork processing that involves the unwinding of blocked forks to form four-stranded structures resembling Holliday junctions, which are subsequently resolved.

Genes annotated directly (4):
- RRM3 (DNA helicase): involved in, IGI with PIF1 PMID:26411679; IBA
- DNA2 (bifunctional ATP-dependent DNA helicase/ssDNA endodeoxyribonuclease DNA2): involved in, IBA
- RAD5 (DNA helicase RAD5): involved in, IDA PMID:29742437; IDA PMID:36623584
- PIF1 (DNA helicase PIF1): involved in, IGI with RRM3 PMID:26411679; IBA

Identifier: GO:0071932
Parent terms: is a replication fork processing
